Organism: Gallus gallus
Source: miEAA, miRBase Chromosomes precursor

microRNAs (7):
- gga-mir-10c
- gga-mir-12267
- gga-mir-148b
- gga-mir-1668
- gga-mir-196-3
- gga-mir-2130
- gga-mir-7477

microRNA set: Chromosome 33
